# catecholamine metabolic process

Organism: Homo sapiens
Source: Harmonizome dataset GO Biological Process Annotations 2023
Set type: biological process
Association: gene-biological process associations from curated gene annotations
Measurement: association by literature curation

The chemical reactions and pathways involving any of a group of physiologically important biogenic amines that possess a catechol (3,4-dihydroxyphenyl) nucleus and are derivatives of 3,4-dihydroxyphenylethylamine. (Gene Ontology, GO_0006584)

Genes (14):
RNF180, ATP7A, DRD2, SULT1A3, PNMT, DRD3, COMT, DDC, PAH, LRTOMT, PRKN, DRD4, DRD1, SNCAIP

Link: http://amigo.geneontology.org/amigo/term/GO_0006584
